# FEZF1 (FEZ family zinc finger 1)

Organism: Homo sapiens
Source: ChEA3 tissue library, adipose
Content: genes co-expressed with the factor in samples of this tissue

Co-expressed genes (300):
KRTAP1-3 KRTAP17-1 ACNATP KRTAP19-1 KRTAP4-5 XXBAC-BPG34I8.3 RP1-212G6.4 KRTAP10-4 OR8Q1P EXOGP1 KRTAP9-9 KRTAP3-3 KRTAP4-2 KRTAP8-1 VN2R9P KRTAP5-3 KRTAP4-4 KRTAP9-3 KRTAP4-8 KRTAP9-4 SPRR4 AC037482.2 CTSLP4 S100A7 KRTAP9-2
OR1L6 KRTAP4-1 KRTAP4-12 KRTAP4-6 KRTAP2-4 DCAF4L2 KRTAP2-2 CICP8 MC3R RPS12P27 OR51C1 SPRR1B RP11-332P22.2 KRTAP4-9 ATP12A KRTAP9-8 PABPC1P6 GPR119 CWH43 KRTAP11-1 KRT83 VN1R31P KRTAP4-11 KRTAP10-1 UBTFL7
OR5B19P VN1R21P RP11-56P9.5 GJB6 KRTAP3-2 RP11-598O8.1 PGLYRP4 KRTDAP SLC9A3P2 CABYRP1 KRTAP4-7 AC023128.2 OR2T32P RP11-84O12.2 DUOXA2 OR6C69P USP17L16P GJB3 CUBNP1 OR8I2 FRG2HP KRTAP16-1 KRTAP19-3 AP001425.14 XXBAC-BPGBPG24O18.1
KRTAP4-3 CST6 SACK1B FRG2EP KAAG1 CTD-2105E13.6 OR2W2P SPRR2A RP4-724P12.2 CALML5 LHX5 AC073091.2 OR52A1 MTND1P2 RP11-639F1.3 KRTAP10-7 RP1-276J11.3 OR10Q2P PAGE5 OR5M7P TMPRSS11E KRTAP3-1 NACAP6 OR7E7P OR2T2
KRTAP19-5 GS1-388B5.3 OR8H2 OR51Q1 Z95114.7 LY6G6C RANP7 MTHFD2P4 RPS24P14 NIFKP8 PABPC1P13 AC127383.1 OR5BB1P OR7E122P RP3-406C18.1 RP11-362I1.2 RPL12P36 OR8B2 OR5H3P RPS3AP50 KRTAP2-1 KRTAP5-5 RP11-552O4.2 ELSPBP1 OR51A8P
TOMM22P4 CASP3P1 TCHH LA16C-60G3.8 SUMO2P18 PIP RP11-221H10.2 ST13P15 ADAM20P3 SPATA16 OR4D5 USP24P1 SCAND3P1 PSMC1P4 RP11-14J7.7 RP11-68E19.1 OR9G3P GTF2IP8 AC130464.1 RP11-748H22.2 OR4Q1P LALBA RP11-357J22.1 KRTAP6-1 TRBV21OR9-2
ASS1P12 BRI3P1 KRTAP21-2 PABPC1P5 OR7C2 OR56A4 CSTP1 ROPN1B RP11-507K13.4 RP11-145O15.2 CTC-459F4.7 RP11-577N1.2 RP11-274E7.1 KRTAP10-3 AC004074.4 MTND1P33 RP11-374I15.1 ZNRF4 MTND4P25 PRAMEF20 LLPHP1 SPINK5 OR6S1 AC012497.2 ADAM24P
RP11-5O23.1 OR10K1 AC018717.2 OR4K4P RP11-568J23.7 UGT2A3P7 DSG1 KRTAP9-12P ARIH2P1 RP5-1121H13.1 AC092638.2 KRTAP5-8 CTD-2537I9.19 CST5 DGAT2L6 RP11-33I11.3 BSPH1 OR52M1 AGGF1P9 OR9S24P TEX13D MTND6P14 TRGV7 AC092646.1 DRD5P1
SIGLEC30P RPL7P51 TERF1P1 ARAFP2 KRTAP24-1 RP11-137D19.1 TRIM29 TARDBPP2 AC007390.4 CXADRP1 TUBB4BP4 PRPF19P1 RP11-35D5.4 AC007016.3 OR4A44P AP000647.3 MRRFP1 OR4F7P OR51P1P KRT5 OR11G2 NF1P12 SPATA31A3 FAM231A S100A7A
OR5AR1 RP11-222O23.1 PSMC1P7 BRD9P1 PRR9 HMGB1P15 MTND1P24 MTCYBP29 LPA RP11-795A2.3 PRAMEF30P CLUHP11 OR13K1P S100A14 RP11-346C16.6 RP3-389A20.2 OR51J1 PTTG3P OR13G1 RP11-200A13.1 ACTP1 EFL1P1 RP11-146F11.3 IGHV3-42 RP11-429P7.1
RP11-73B2.3 DNAAF11P1 KRTAP12-1 HMGB4 CCNT2P1 AC015922.5 MTND1P28 LGALS7B HTR3A AC006326.3 RPL7P34 MGAT2P2 RP11-162G10.1 RP1-288M22.1 OR10J3 AC023283.1 CTB-179I1.1 OR2T3 OR2T27 OR11G1P RP11-285A15.1 PCDH8P1 CST12P MUC7 SEC14L6
RP11-98P2.1 SPRR1A RP11-807E13.2 KRTAP2-5P OR6C75 RP11-265D19.7 CKAP2P1 RP11-501H19.2 RP11-341G5.2 OR12D2 MTND5P41 KRT8P17 KRT17P4 KRTAP13-2 HSPD1P18 KRTAP19-6 GOLGA6C IGKV2-26 RP11-561N12.2 OR2E1P LARP1BP3 CAPNS1P1 CT476828.20 RP11-302F12.4 SERPINB8P1
